Relations of Homo sapiens SLC16A12 in curated interaction databases, through Pathway Commons

SLC16A12 interacts with AQP6 (IntAct/BioGRID) [PMID 32296183]; CD79A (IntAct/BioGRID) [PMID 32296183]; FXYD3 (IntAct/BioGRID) [PMID 32296183]; GJA8 (IntAct/BioGRID) [PMID 32296183].